signal transduction involved in regulation of gene expression
Mus musculus, Gene Ontology annotations

Any process that modulates the frequency, rate or extent of gene expression as a consequence of a process in which a signal is released and/or conveyed from one location to another.

Identifier: GO:0023019
Parent terms: is a signal transduction; part of regulation of gene expression
Aspect: biological process
Evidence codes: IBA biological aspect of ancestor; IDA direct assay; IEA electronic annotation; IGI genetic interaction; ISO sequence orthology

Genes annotated directly (25):
- Cer1 (cerberus 1, DAN family BMP antagonist): acts upstream of or within, IDA PMID:18462699 | involved in, IBA
- Dand5 (DAN domain family member 5, BMP antagonist): involved in, IBA
- Edn1 (endothelin 1): involved in, IEA; ISO
- Epcam (epithelial cell adhesion molecule): involved in, IEA; ISO
- Fgf5 (fibroblast growth factor 5): acts upstream of or within, IDA PMID:18462699
- Fgf8 (fibroblast growth factor 8): acts upstream of or within, IDA PMID:18462699
- Foxa2 (forkhead box A2): acts upstream of or within, IDA PMID:18462699
- Gata4 (GATA binding protein 4): acts upstream of or within, IDA PMID:18462699
- Gsc (goosecoid homeobox): acts upstream of or within, IDA PMID:18462699
- Hnf4a (hepatic nuclear factor 4, alpha): acts upstream of or within, IDA PMID:18462699
- Ikbkb (inhibitor of kappaB kinase beta): acts upstream of or within, ISO | involved in, ISO
- Mesp1 (mesoderm posterior 1): acts upstream of or within, IDA PMID:18462699 | involved in, IEA
- Mesp2 (mesoderm posterior 2): acts upstream of or within, IDA PMID:18462699 | involved in, IEA
- Msx1 (msh homeobox 1): acts upstream of or within, IGI with Msx2 PMID:21465616 | involved in, IEA
- Msx2 (msh homeobox 2): acts upstream of or within, IGI with Msx1 PMID:21465616 | involved in, IEA
- Neurod1 (neurogenic differentiation 1): acts upstream of or within, IDA PMID:18462699
- Nfkbia (nuclear factor of kappa light polypeptide gene enhancer in B cells inhibitor, alpha): acts upstream of or within, ISO | involved in, ISO
- P2ry1 (purinergic receptor P2Y, G-protein coupled 1): involved in, ISO; IEA
- Pax6 (paired box 6): acts upstream of or within, IDA PMID:18462699
- Pdgfra (platelet derived growth factor receptor, alpha polypeptide): acts upstream of or within, IDA PMID:18462699
- Pla2g10 (phospholipase A2, group X): involved in, IDA (causally upstream of negative regulation of cholesterol efflux) PMID:20844270; IEA; ISO
- Smad3 (SMAD family member 3): involved in, ISO; IEA
- Sox17 (SRY (sex determining region Y)-box 17): acts upstream of or within, IDA PMID:18462699
- T (brachyury, T-box transcription factor T): acts upstream of or within, IDA PMID:18462699
- Tbx6 (T-box 6): acts upstream of or within, IDA PMID:18462699

Genes annotated directly: acts upstream of or within, ISO (7):
- Prkca (protein kinase C, alpha)
- Ccr1 (C-C motif chemokine receptor 1)
- Map3k7 (mitogen-activated protein kinase kinase kinase 7)
- Ccr1l1 (C-C motif chemokine receptor 1 like 1)
- Ccl7 (C-C motif chemokine ligand 7)
- Stat3 (signal transducer and activator of transcription 3)
- Tlr4 (toll-like receptor 4)

Genes annotated directly: involved in, ISO (4):
Nfkb1, Smad2, Parp1, Rela
